Blastomyces dermatitidis ER-3: curated Gene Ontology annotations
Source: UniProt-GOA
Evidence codes: ISS sequence or structural similarity

endoplasmic reticulum membrane (cellular component, GO:0005789)
- SEC11 (Signal peptidase complex catalytic subunit SEC11): located in, ISS

extracellular region (cellular component, GO:0005576)
- ECM14 (Inactive metallocarboxypeptidase ECM14): located in, ISS

vacuolar membrane (cellular component, GO:0005774)
- BDCG_00606 (Vacuolar membrane protease): located in, ISS

vacuole (cellular component, GO:0005773)
- ECM14: located in, ISS

metallocarboxypeptidase activity (molecular function, GO:0004181)
- ECM14: NOT enables, ISS

signal peptidase activity (molecular function, GO:0009003)
- SEC11: enables, ISS
